Phenotype: abdominal 1 ventral monoscolopidial chordotonal organ vch1
Species: Drosophila melanogaster
Database: FlyBase phenotype annotations (phenotypic class, or the anatomical structure affected)
Description: Any abdominal ventral monoscolopidial chordotonal organ vch1 (FBbt:00002904) that is part of some abdominal segment 1 (FBbt:00000022).
Identifier: FBbt:00002905
Parent terms: is a abdominal ventral monoscolopidial chordotonal organ vch1; part of larval abdominal segment 1

Genes whose perturbation gives this phenotype (7):
- drk (downstream of receptor kinase): drk<unspecified> PMID:9056779
- Egfr (Epidermal growth factor receptor): Egfr<f6> PMID:9056779
- pnt (pointed): pnt<07825Δ78> PMID:9056779
- Ras85D (Ras oncogene at 85D): Ras85D<e2F> PMID:9056779
- rho (rhomboid): rho<6> PMID:8608867; rho<6> PMID:9056779; rho<hs.PSt> PMID:9056779
- Sos (Son of sevenless): Sos<unspecified> PMID:9056779
- spi (spitz): spi<unspecified> PMID:9056779
